Organism: Mus musculus
Source: miEAA, NPInter mature

microRNAs (18):
mmu-miR-186-5p, mmu-miR-211-5p, mmu-miR-142a-3p, mmu-miR-6386, mmu-miR-802-5p, mmu-miR-320-3p, mmu-miR-129-2-3p, mmu-miR-328-3p, mmu-miR-187-3p, mmu-miR-7670-3p, mmu-miR-431-5p, mmu-miR-411-3p, mmu-miR-144-3p, mmu-miR-205-5p, mmu-miR-877-5p, mmu-miR-379-5p, mmu-miR-6339, mmu-miR-204-5p

microRNA set: NONMMUG001826
